Organism: Homo sapiens
Source: Probes & Drugs

Targets (14):
- KMT2A (lysine methyltransferase 2A): biochemical pActivity 4.55
- RORC (RAR related orphan receptor C): biochemical pActivity 6.08
- TIMM10 (translocase of inner mitochondrial membrane 10): biochemical pActivity 4.86
- FBXO3 (F-box protein 3): biochemical pActivity 4.85
- MEN1 (menin 1): biochemical pActivity 4.55
- GUSB (glucuronidase beta): biochemical pActivity 4.74
- TIMM23 (translocase of inner mitochondrial membrane 23): biochemical pActivity 5.11
- OPRK1 (opioid receptor kappa 1): biochemical pActivity 5.11
- FTL (ferritin light chain): biochemical pActivity 4.47
- SLC40A1 (solute carrier family 40 member 1): cellular pActivity 5.54
- RELA (RELA proto-oncogene, NF-kB subunit): cellular pActivity 5.5
- MDM4 (MDM4 regulator of p53): biochemical pActivity 5.43
- NFKBIA (NFKB inhibitor alpha): cellular pActivity 4.94
- MDM2 (MDM2 proto-oncogene): biochemical pActivity 5.43

Compound: CU-153
